# ceramide binding

Organism: Danio rerio
Source: Gene Ontology annotations
Aspect: molecular function
Evidence codes: IBA biological aspect of ancestor; ISS sequence or structural similarity

Binding to a ceramide, a class of lipids composed of sphingosine linked to a fatty acid. Ceramides are a major component of cell membranes.

Genes annotated directly (2):
- cert1a (ceramide transporter 1a): enables, ISS
- cln8 (CLN8 transmembrane ER and ERGIC protein): enables, IBA

Further genes annotated to more specific terms (5):
- plekha8 (pleckstrin homology domain containing A8)
- gltpa (glycolipid transfer protein a)
- cptp (ceramide-1-phosphate transfer protein)
- gltpd2a (glycolipid transfer protein domain containing 2a)
- gltpd2b (glycolipid transfer protein domain containing 2b)

Identifier: GO:0097001
Parent terms: is a sphingolipid binding
Child terms with annotated genes: ceramide 1-phosphate binding (6)
